Organism: Homo sapiens
Source: miEAA, GO Annotations indirect mature

microRNAs (13):
hsa-miR-143-3p, hsa-miR-3188, hsa-miR-335-5p, hsa-miR-4520-2-3p, hsa-miR-4520-3p, hsa-miR-4529-3p, hsa-miR-4709-3p, hsa-miR-4770, hsa-miR-516a-3p, hsa-miR-516b-3p, hsa-miR-6088, hsa-miR-7162-5p, hsa-miR-7850-5p

microRNA set: succinate-semialdehyde dehydrogenase binding (GO:0032145)
